melatonin receptor activity
Xenopus tropicalis, Gene Ontology annotations

Combining with melatonin, N-acetyl-5-methoxytryptamine, to initiate a change in cell activity. Melatonin is a neuroendocrine substance that stimulates the aggregation of melanosomes in melanophores, thus lightening the skin.

Identifier: GO:0008502
Parent terms: is a G protein-coupled receptor activity
Aspect: molecular function
Evidence codes: IBA biological aspect of ancestor; IEA electronic annotation

Genes annotated directly (4):
- gpr50 (G protein-coupled receptor 50): enables, IEA
- mtnr1a (melatonin receptor 1A): enables, IEA
- mtnr1al (melatonin receptor type 1A like): enables, IEA
- rorb (RAR related orphan receptor B): enables, IBA
